# PD191942

Organism: Homo sapiens
Source: Probes & Drugs

Targets (5):
- SCN2A (sodium voltage-gated channel alpha subunit 2): biochemical pActivity 5.59; cellular pActivity 5.58
- SCN5A (sodium voltage-gated channel alpha subunit 5): biochemical pActivity 5.55; cellular pActivity 5.55
- SCN9A (sodium voltage-gated channel alpha subunit 9): biochemical pActivity 5.64; cellular pActivity 5.64
- SCN3A (sodium voltage-gated channel alpha subunit 3): biochemical pActivity 5.47; cellular pActivity 5.47
- SCN8A (sodium voltage-gated channel alpha subunit 8): biochemical pActivity 5.3; cellular pActivity 5.3
